Organism: Candida albicans SC5314
Source: Gene Ontology annotations
Aspect: biological process
Evidence codes: IBA biological aspect of ancestor

Genes annotated directly (1):
- RRP6 (exosome nuclease subunit): involved in, IBA

GO term: nuclear polyadenylation-dependent antisense transcript catabolic process
The chemical reactions and pathways occurring in the nucleus and resulting in the breakdown of an antisense transcript, initiated by the enzymatic addition of a sequence of adenylyl residues (polyadenylation) at the 3' end the target antisense transcript.
Identifier: GO:0071040
Parent terms: is a antisense RNA transcript catabolic process
